# micturition (GO:0060073)

Organism: Mus musculus
Source: miEAA, GO Annotations indirect mature

microRNAs (3):
- mmu-miR-129-5p
- mmu-miR-181a-5p
- mmu-miR-541-5p
